MP:0005332 abnormal amino acid level
Mus musculus, Enrichr library MGI Mammalian Phenotype 2017

Set type: genes associated with a phenotype

Genes (41):
Spr Fah Pank1 Ddo Slc7a10 Lias Maf1 Pcbd1 Gnmt Ddah1 Gjb6 Bckdk Lpar1 Slc22a4 Acadvl Dbt Prodh Dao Slc6a6 Slc16a10 Slc46a1 Cacna1a Rgn Slc38a3 Slc6a13
Atg5 Gpt2 L2hgdh Bhmt Gad2 Srr Mtrr Pts Mthfd1 Tdo2 Pah Cltrn Slc25a13 Cth Slc43a2 Gclm
